atrioventricular bundle cell differentiation
Canis lupus familiaris, Gene Ontology annotations

The process in which a relatively unspecialized cell acquires the specialized structural and/or functional features of a cell of the atrioventricular bundle. These cells are specialized cardiomyocytes that transmit signals from the AV node to the cardiac Purkinje fibers.

Identifier: GO:0003167
Synonyms: AV bundle cell differentiation
Parent terms: is a His-Purkinje system cell differentiation; part of bundle of His development
Aspect: biological process
Evidence codes: IEA electronic annotation

Genes annotated directly (2):
- IRX3 (iroquois homeobox 3): involved in, IEA
- TBX5 (T-box transcription factor 5): involved in, IEA
